GO term: cellular response to growth factor stimulus
Species: Bos taurus
Database: Gene Ontology annotations
Description: Any process that results in a change in state or activity of a cell (in terms of movement, secretion, enzyme production, gene expression, etc.) as a result of a growth factor stimulus.
Identifier: GO:0071363
Parent terms: is a response to growth factor; is a cellular response to endogenous stimulus
Child terms with annotated genes: cellular response to hepatocyte growth factor stimulus (6); cellular response to vascular endothelial growth factor stimulus (27); cellular response to platelet-derived growth factor stimulus (8); neurotrophin signaling pathway (14); cellular response to fibroblast growth factor stimulus (46); cellular response to epidermal growth factor stimulus (23); cellular response to transforming growth factor beta stimulus (58); cellular response to BMP stimulus (45); cellular response to nerve growth factor stimulus (14)
Aspect: biological process
Evidence codes: IBA biological aspect of ancestor; IEA electronic annotation; ISS sequence or structural similarity

Genes annotated directly (4):
- RPS6KB1 (ribosomal protein S6 kinase B1): involved in, IEA; ISS
- URI1 (URI1 prefoldin like chaperone): involved in, IEA; ISS
- STAT5B (signal transducer and activator of transcription 5B): involved in, IEA; ISS
- CIB1 (calcium and integrin binding 1): involved in, ISS; IBA

Genes annotated directly: involved in, IBA (9):
- ACVR1 (activin A receptor type 1)
- ACVR1C (activin A receptor type 1C)
- ACVR2A (activin A receptor type 2A)
- ACVR2B (activin A receptor type 2B)
- ACVRL1 (activin A receptor like type 1)
- AMHR2 (anti-Mullerian hormone receptor type 2)
- BMPR1A (bone morphogenetic protein receptor type 1A)
- BMPR2 (bone morphogenetic protein receptor type 2)
- TGFBR1 (transforming growth factor beta receptor 1)

Genes annotated directly: involved in, IEA (12):
RIPK1, APPL2, SPHK1, TWF2, KLF4, CRKL, BMPR1B, APPL1, ERBB2, FGFR1, MAPK7, NOS1

Genes annotated directly: involved in, ISS (5):
AKT1 CTNNB1 IBSP RACK1 SHC1

Further genes annotated to more specific terms (188):
TGFB1, TBX2, RGCC, MAPKAPK2, HYAL1, PRKD1, DDX5, TGFBR3, LEFTY1, FLT4, FGF17, IQGAP1, CXCL8, GDF2, PDGFRL, HYAL2, BLOC1S6, HJV, INPP5K, BDNF, ITGB5, MEF2C, ZPR1, CCL5, JUN,
MED1, SOSTDC1, NFKBIZ, EHD1, VIL1, HPGD, HIVEP1, ERN1, ZYX, TGFB2, SPRY2, WFIKKN2, RGMA, GCNT2, NTF4, FGFR3, FGF4, SACK1G, AKT1S1, NUS1, NTRK3, PGF, FGF19, TMEM108, SMAD9,
CORO1B, FGF6, HAP1, FOXH1, GDF5, NLK, MAPK3, RAP1A, WASF1, FGF16, ZFYVE27, NOTCH1, NRP2, SNAI2, BMP5, VEGFA, FGFR4, BMP6, CHRD, DSTYK, FRS2, ANKRD1, SMAD7, NOG, VEGFB,
FOXC1, NGF, PDE8A, FLRT1, PDCD5, FLRT3, GAS1, SMAD2, TGFBR2, SMAD1, SHOC2, FGF5, ZFYVE9, NTRK2, ATF2, ANXA1, FGF8, MTSS2, BMP2, NRP1, FGF1, PDE3A, MARS1, FGFR2, GDF6,
HMCN1, CCL2, NFIA, GDF11, BMP8B, A0AAF6ZDH4, PTPN12, WWOX, SMAD5, FGF2, FGF10, MAP3K7, BMP7, PIK3CD, SIRT1, FGF20, SLC39A5, EEF1A1, COL4A2, SRC, CITED2, HEYL, KDR, FLT1, CEP57,
FGFRL1, FGF18, PIK3CA, SMAD4, KL, CDKN2B, LGMN, ITGB1BP1, SOX9, DUSP3, CD44, LRRC32, SHCBP1, FOS, GDF7, RAPGEF2, SYAP1, MSTN, ZFP36L2, BMP8A, CHURC1, GDF3, BMP4, PLCG1, RELA,
BCAR1, PRKD2, PDGFRB, FGF23, WNT4, KNSTRN, NTF3, LTBP3, FGF22, GAREM1, ADAMTS12, HGF, ZFP36, PDPK1, CDH5, FGF3, FGF7, USP15, DAB2IP, ENG, SCX, NR3C1, WNT2, STAT3, FLRT2,
HSPB1, NDNF, WNT5A, WNT10A, MEGF8, BMP10, TRIM71, DDIT4, TMEM100, FSHB, NTRK1, SMAD3, ARRB2
